# RAVE complex

Organism: Caenorhabditis elegans
Source: Gene Ontology annotations
Aspect: cellular component
Evidence codes: IBA biological aspect of ancestor

A multisubunit complex that in Saccharomyces is composed of three subunits, Rav1p, Rav2p and Skp1p. Acts transiently to catalyze assembly of cytoplasmic V1, with membrane embedded V0 to form the V-ATPase holoenzyme.

Genes annotated directly (2):
- H14A12.3 (Protein rogdi homolog): part of, IBA
- rbc-1 (RAVE complex protein Rav1 C-terminal domain-containing protein): part of, IBA

Identifier: GO:0043291
Parent terms: is a protein-containing complex; part of cytoplasm
